male T lineages variant
Caenorhabditis elegans, WormBase phenotype annotations

The descendants of TL or TR cells in male animals exhibit any variation in developmental programs compared to their counterparts in control animals.

Identifier: WBPhenotype:0000939
Parent terms: is a male specific lineage variant

Genes whose perturbation gives this phenotype (2):
- mab-19: (allele) WB:WBVar00000576
- rnt-1 (Runt-related transcription factor rnt-1): (allele) WB:WBVar00143855
